Organism: Homo sapiens
Source: Probes & Drugs

Targets (8):
- ALDH1A1 (aldehyde dehydrogenase 1 family member A1): biochemical pActivity 4.42
- AMPC: biochemical pActivity 4.0
- CASP1 (caspase 1): biochemical pActivity 4.6
- CASP7 (caspase 7): biochemical pActivity 4.6
- HSD17B10 (hydroxysteroid 17-beta dehydrogenase 10): biochemical pActivity 4.4
- KDM4E (lysine demethylase 4E): biochemical pActivity 4.55
- POLB (DNA polymerase beta): biochemical pActivity 5.85
- RORC (RAR related orphan receptor C): biochemical pActivity 4.75

Compound: PD231588
